# neuron development

Organism: Sus scrofa
Source: Gene Ontology annotations
Aspect: biological process
Further genes annotated only to more specific terms: 379
Evidence codes: IBA biological aspect of ancestor; IEA electronic annotation; ISS sequence or structural similarity

The process whose specific outcome is the progression of a neuron over time, from initial commitment of the cell to a specific fate, to the fully functional differentiated cell.

Genes annotated directly (2):
- MEF2C (myocyte enhancer factor 2C): involved in, ISS
- TGFB2 (transforming growth factor beta 2): involved in, ISS

Genes annotated directly: involved in, IBA (17):
A0A5G2QM61, ALX1, ALX3, ALX4, ARX, DMD, DRGX, ISX, LINGO1, LOC100523747, LOC100625134, PBX1, PBX2, PBX4, PHOX2A, PHOX2B, VSX1

Genes annotated directly: involved in, IEA (13):
- NRP1 (neuropilin 1)
- POU3F2 (POU class 3 homeobox 2)
- ATAT1 (alpha tubulin acetyltransferase 1)
- ISL2 (ISL LIM homeobox 2)
- UGDH (UDP-glucose 6-dehydrogenase)
- TENM4 (teneurin transmembrane protein 4)
- GABRA5 (gamma-aminobutyric acid type A receptor subunit alpha5)
- GABRB3 (gamma-aminobutyric acid type A receptor subunit beta3)
- ASCL1 (achaete-scute family bHLH transcription factor 1)
- HS6ST1 (heparan sulfate 6-O-sulfotransferase 1)
- KDM1A (lysine demethylase 1A)
- UGCG (UDP-glucose ceramide glucosyltransferase)
- THOC2 (THO complex subunit 2)

Identifier: GO:0048666
Parent terms: is a cell development; part of neuron differentiation
Child terms with annotated genes: noradrenergic neuron development (3); neuron recognition (19); central nervous system neuron development (35); neuron projection development (337); neuromast hair cell development (2); photoreceptor cell development (13); neuron maturation (19); cell morphogenesis involved in neuron differentiation (211); peripheral nervous system neuron development (3); inner ear receptor cell development (13)
